Organism: Gallus gallus
Source: Gene Ontology annotations
Aspect: biological process
Evidence codes: IEA electronic annotation

Genes annotated directly: involved in, IEA (4):
- ODC (ornithine decarboxylase)
- SAT1 (spermidine/spermine N1-acetyltransferase 1)
- SMS (spermine synthase)
- SRM (spermidine synthase)

Further genes annotated to more specific terms (6):
- AZIN2 (antizyme inhibitor 2)
- PAOX
- AOC1 (amine oxidase, copper containing 1)
- AZIN1 (antizyme inhibitor 1)
- SMOX (spermine oxidase)
- AMD1 (adenosylmethionine decarboxylase 1)

GO term: polyamine metabolic process
The chemical reactions and pathways involving polyamines, any organic compound containing two or more amino groups.
Identifier: GO:0006595
Synonyms: polyamine metabolism
Parent terms: is a biogenic amine metabolic process
Child terms with annotated genes: polyamine biosynthetic process (8); polyamine catabolic process (3); spermine metabolic process (6); spermidine metabolic process (4); putrescine metabolic process (5)
